Organism: Homo sapiens
Source: Harmonizome dataset COMPARTMENTS Text-mining Protein Localization Evidence Scores
Set type: cellular component
Association: protein-cellular component associations from automated text-mining of biomedical literature
Measurement: association by text-mining

Genes (67):
MSLNL, HTRA3, KLK3, CDK2AP1, HABP2, HELLS, SLC4A11, LENEP, CYP11B2, CDH3, PTPRO, ZNF135, WTIP, LAX1, PRCC, NDUFS2, C3, ADAM15, CASD1, UGDH, PRG4, CADM1, CLPX, COL5A1, ADAM9,
KLK15, CD79A, CPSF3, ADAMTS3, TNFSF13B, TNFRSF11A, TGFB1, CLPB, DPT, ADAMTS2, CHRM3, MLANA, ANOS1, SUMF2, CAMP, FBN2, PRRC2A, C5AR1, TLR9, CD4, AMD1, LTA, CLPP, PRDX1, COL3A1,
SYNPO, VIP, CCL4, LRP5, CD209, TYRP1, AKT2, FLNC, LY96, TLR2, DCT, MMP2, REN, FGF1, PCNA, CD163, ALB

Gene set: capsule
A protective structure surrounding some fungi and bacteria, attached externally to the cell wall and composed primarily of polysaccharides. Capsules are highly organized structures that adhere strongly to cells and cannot be easily removed. Capsules play important roles in pathogenicity, preventing phagocytosis by other cells, adherance, and resistance to dessication. (Gene Ontology, GO_0042603)
